Gene set: regulation of mitochondrial translation (GO:0070129)
Species: Drosophila melanogaster
Database: FlyEnrichr library GO Biological Process GeneRIF
Set type: genes linked to the term through PubMed papers that mention both

Genes (13):
- Buffy (buffy)
- Fer2 (48 related 2)
- heix (heixuedian)
- Lrrk (Leucine-rich repeat kinase)
- Marf (Mitochondrial assembly regulatory factor)
- mEFTu1 (mitochondrial translation elongation factor Tu 1)
- mod(mdg4) (modifier of mdg4)
- Nmnat (Nicotinamide mononucleotide adenylyltransferase)
- Pabp2 (Pabp2)
- Pink1 (PTEN-induced putative kinase 1)
- porin (porin)
- RNaseZ (Ribonuclease Z)
- Thor (thor)
